# fatty-acyl-CoA binding

Organism: Homo sapiens
Source: Harmonizome dataset GO Molecular Function Annotations 2025
Set type: molecular function
Association: gene-molecular function associations from curated gene annotations
Measurement: association by literature curation

Interacting selectively and non-covalently with acyl-CoA, any derivative of coenzyme A in which the sulfhydryl group is in thiolester linkage with a fatty acyl group. (Gene Ontology, GO_0000062)

Genes (12):
- ACADVL (acyl-CoA dehydrogenase very long chain)
- ACBD4 (acyl-CoA binding domain containing 4)
- ACBD5 (acyl-CoA binding domain containing 5)
- ACBD6 (acyl-CoA binding domain containing 6)
- ACBD7 (acyl-CoA binding domain containing 7)
- ACOT7 (acyl-CoA thioesterase 7)
- DBI (diazepam binding inhibitor, acyl-CoA binding protein)
- GCDH (glutaryl-CoA dehydrogenase)
- PNPLA3 (patatin like domain 3, 1-acylglycerol-3-phosphate O-acyltransferase)
- SOAT1 (sterol O-acyltransferase 1)
- SOAT2 (sterol O-acyltransferase 2)
- SYCP2 (synaptonemal complex protein 2)

Link: http://amigo.geneontology.org/amigo/term/GO:0000062
